GO term: 6-phospho-beta-glucosidase activity
Species: Escherichia coli K-12
Database: Gene Ontology annotations
Description: Catalysis of the reaction: 6-phospho-beta-D-glucoside-(1,4)-D-glucose + H2O = D-glucose 6-phosphate + glucose.
Identifier: GO:0008706
Parent terms: is a beta-glucosidase activity
Aspect: molecular function
Evidence codes: IBA biological aspect of ancestor; IDA direct assay; IEA electronic annotation

Genes annotated directly (4):
- ascB (cryptic 6-phospho-beta-glucosidase AscB): enables, IEA
- bglA (6-phospho-beta-glucosidase A): enables, IEA
- bglB (cryptic 6-phospho-beta-glucosidase B): enables, IEA
- chbF (monoacetylchitobiose-6-phosphate hydrolase): enables, IDA PMID:10572139; IEA; IBA
